# potassium channel complex

Organism: Rattus norvegicus
Source: Gene Ontology annotations
Aspect: cellular component
Evidence codes: IDA direct assay; IEA electronic annotation; ISO sequence orthology; ISS sequence or structural similarity

An ion channel complex through which potassium ions pass.

Genes annotated directly (11):
- Kcna1 (potassium voltage-gated channel subfamily A member 1): part of, IDA PMID:10896669; IDA PMID:9334400
- Kcna2 (potassium voltage-gated channel subfamily A member 2): part of, IDA PMID:9334400
- Kcna5 (potassium voltage-gated channel subfamily A member 5): part of, IDA PMID:9334400; ISS; IEA; ISO
- Kcna6 (potassium voltage-gated channel subfamily A member 6): part of, IDA PMID:9334400
- Kcnab1 (potassium voltage-gated channel subfamily A regulatory beta subunit 1): part of, IDA PMID:9334400; ISO
- Kcnab2 (potassium voltage-gated channel subfamily A regulatory beta subunit 2): part of, IDA PMID:23318870; IDA PMID:9334400
- Kcnd2 (potassium voltage-gated channel subfamily D member 2): part of, IDA PMID:14980206
- Kcnh1 (potassium voltage-gated channel subfamily H member 1): part of, IDA PMID:27516594
- Kcnip1 (potassium voltage-gated channel interacting protein 1): part of, IDA PMID:14980206
- Kcnk1 (potassium two pore domain channel subfamily K member 1): part of, ISS; IEA; ISO
- Kcnk4 (potassium two pore domain channel subfamily K member 4): part of, IEA; ISO

Genes annotated directly: part of, ISO (4):
Akap9, Kcnq1, Ccdc51, Pde4d

Further genes annotated to more specific terms (81):
Abcb8, Abcc8, Abcc9, Amigo1, Calm1, Calm2, Calm3, Cntnap2, Cttn, Dlg2, Dlg4, Dpp10, Dpp6, Gria4, Grik1, Grik2, Grik3, Grik4, Grik5, Hcn1, Hcn2, Hcn3, Hcn4, Kcna10, Kcna3,
Kcna4, Kcna7, Kcnab3, Kcnb1, Kcnb2, Kcnc1, Kcnc2, Kcnc3, Kcnc4, Kcnd1, Kcnd3, Kcne1, Kcne2, Kcne3, Kcne4, Kcne5, Kcnf1, Kcng1, Kcng2, Kcng3, Kcng4, Kcnh2, Kcnh5, Kcnip2, Kcnip3,
Kcnip4, Kcnj11, Kcnj2, Kcnj3, Kcnj5, Kcnj6, Kcnj8, Kcnj9, Kcnk2, Kcnma1, Kcnmb1, Kcnmb2, Kcnmb3, Kcnmb4, Kcnq2, Kcnq3, Kcnq5, Kcns1, Kcns2, Kcns3, Kcnv1, Kcnv2, Lrg1, Lrrc26, Lrrc38,
Lrrc52, Lrrc55, Slc5a3, Snap25, Stx1a, Vamp2

Identifier: GO:0034705
Parent terms: is a cation channel complex
Child terms with annotated genes: voltage-gated potassium channel complex (82); inward rectifying potassium channel (4); kainate selective glutamate receptor complex (6); mitochondrial ATP-gated potassium channel complex (2)
